Organism: Escherichia coli K-12
Source: Gene Ontology annotations
Aspect: molecular function
Evidence codes: IDA direct assay; IEA electronic annotation

Genes annotated directly (1):
- menH: enables, IDA PMID:18284213; IEA

GO term: 2-succinyl-6-hydroxy-2,4-cyclohexadiene-1-carboxylate synthase activity
Catalysis of the reaction: 5-enolpyruvoyl-6-hydroxy-2-succinyl-cyclohex-3-ene-1-carboxylate = (1R,6R)-2-succinyl-6-hydroxycyclohexa-2,4-diene-1-carboxylate + pyruvate.
Identifier: GO:0070205
Parent terms: is a carbon-oxygen lyase activity
